# vesicle fusion with Golgi apparatus

Organism: Bos taurus
Source: Gene Ontology annotations
Aspect: biological process
Evidence codes: IBA biological aspect of ancestor; IEA electronic annotation

The joining of the lipid bilayer membrane around a vesicle to the lipid bilayer membrane around the Golgi.

Genes annotated directly (1):
- USO1 (USO1 vesicle transport factor): involved in, IEA

Genes annotated directly: involved in, IBA (4):
VAMP7, VTI1B, YIPF5, YIPF7

Identifier: GO:0048280
Parent terms: is a vesicle fusion; is a Golgi organization; part of Golgi vesicle transport
